# skin development

Organism: Danio rerio
Source: Gene Ontology annotations
Aspect: biological process
Evidence codes: IBA biological aspect of ancestor; IGI genetic interaction; IMP mutant phenotype

The process whose specific outcome is the progression of the skin over time, from its formation to the mature structure. The skin is the external membranous integument of an animal. In vertebrates the skin generally consists of two layers, an outer nonsensitive and nonvascular epidermis (cuticle or skarfskin) composed of cells which are constantly growing and multiplying in the deeper, and being thrown off in the superficial layers, as well as an inner vascular dermis (cutis, corium or true skin) composed mostly of connective tissue.

Genes annotated directly (8):
- ccl33.2 (chemokine (C-C motif) ligand 33, duplicate 2): acts upstream of or within, IGI with ZFIN:ZDB-CRISPR-180917-10, ZFIN:ZDB-CRISPR-180917-5, ZFIN:ZDB-CRISPR-180917-6, ZFIN:ZDB-CRISPR-180917-7 PMID:29760055
- mtor (mechanistic target of rapamycin kinase): acts upstream of or within, IGI with ZFIN:ZDB-GENO-121005-3, ZFIN:ZDB-MRPHLNO-070629-1, ZFIN:ZDB-MRPHLNO-070629-3 PMID:22623957; IGI with ZFIN:ZDB-GENO-121005-3, ZFIN:ZDB-MRPHLNO-070629-3 PMID:22623957
- dspa (desmoplakin a): involved in, IBA
- llgl2 (LLGL scribble cell polarity complex component 2): acts upstream of or within, IMP PMID:9007245
- ikbkb (inhibitor of nuclear factor kappa B kinase subunit beta): acts upstream of or within, IMP PMID:28808254
- rps6ka3a (ribosomal protein S6 kinase A3a): acts upstream of or within, IGI with ZFIN:ZDB-GENO-121005-3, ZFIN:ZDB-MRPHLNO-070629-1 PMID:22623957; IGI with ZFIN:ZDB-GENO-121005-3, ZFIN:ZDB-MRPHLNO-070629-1, ZFIN:ZDB-MRPHLNO-070629-3 PMID:22623957
- dspb (desmoplakin b): involved in, IBA
- ccl33.3 (chemokine (C-C motif) ligand 33, duplicate 3): acts upstream of or within, IGI with ZFIN:ZDB-CRISPR-180917-10, ZFIN:ZDB-CRISPR-180917-5, ZFIN:ZDB-CRISPR-180917-6, ZFIN:ZDB-CRISPR-180917-7 PMID:29760055

Further genes annotated to more specific terms (21):
- tgm1l2 (transglutaminase 1 like 2)
- popdc1 (popeye domain cAMP effector 1)
- si:dkey-222f2.1 (si:dkey-222f2.1)
- krt5 (keratin 5)
- plecb (plectin b)
- fgfr1a (fibroblast growth factor receptor 1a)
- kdf1a (keratinocyte differentiation factor 1a)
- slc39a7 (solute carrier family 39 member 7)
- pleca (plectin a)
- tgm1l6 (transglutaminase 1-like 6)
- zgc:136930 (zgc:136930)
- si:dkey-222n6.2 (si:dkey-222n6.2)
- krt4 (keratin 4)
- mvda (mevalonate (diphospho) decarboxylase a)
- llgl1 (LLGL scribble cell polarity complex component 1)
- krt8 (keratin 8)
- kdf1b (keratinocyte differentiation factor 1b)
- tgm1 (transglutaminase 1, K polypeptide)
- capn12 (calpain 12)
- fbln1 (fibulin 1)
- hmcn2 (hemicentin 2)

Identifier: GO:0043588
Synonyms: animal skin development
Parent terms: is a animal organ development
Child terms with annotated genes: keratinocyte differentiation (13); skin morphogenesis (3); skin epidermis development (8)
